# BL4945 (TRIP10)

Organism: Homo sapiens
Source: Harmonizome dataset NURSA Protein Complexes
Set type: protein complex
Association: protein-protein complex associations by identification of protein in complex recovered using IP-MS
Measurement: protein complex by immuno-precipitation followed by mass spectrometry

Genes (63):
- RPS3 (ribosomal protein S3)
- SEH1L (SEH1 like nucleoporin)
- NUMA1 (nuclear mitotic apparatus protein 1)
- RUVBL1 (RuvB like AAA ATPase 1)
- DDX5 (DEAD-box helicase 5)
- ACTC1 (actin alpha cardiac muscle 1)
- SUGP2 (SURP and G-patch domain containing 2)
- DLST (dihydrolipoamide S-succinyltransferase)
- DLD (dihydrolipoamide dehydrogenase)
- MATR3 (matrin 3)
- RPL7A (ribosomal protein L7a)
- TPM3 (tropomyosin 3)
- HSP90AB1 (heat shock protein 90 alpha family class B member 1)
- HSPA1L (heat shock protein family A (Hsp70) member 1 like)
- LMNA (lamin A/C)
- HNRNPU (heterogeneous nuclear ribonucleoprotein U)
- RPS2 (ribosomal protein S2)
- ACTB (actin beta)
- TUBA3E (tubulin alpha 3e)
- VIM (vimentin)
- H4C16 (H4 histone 16)
- OGDH (oxoglutarate dehydrogenase)
- TCOF1 (treacle ribosome biogenesis factor 1)
- KCTD15 (potassium channel tetramerization domain containing 15)
- ANXA1 (annexin A1)
- HSP90AA1 (heat shock protein 90 alpha family class A member 1)
- HSPA5 (heat shock protein family A (Hsp70) member 5)
- JUP (junction plakoglobin)
- RPL29 (ribosomal protein L29)
- KCTD1 (potassium channel tetramerization domain containing 1)
- OGDHL (oxoglutarate dehydrogenase L)
- TPR (translocated promoter region, nuclear basket protein)
- EDC4 (enhancer of mRNA decapping 4)
- PRDX1 (peroxiredoxin 1)
- SCAF4 (SR-related CTD associated factor 4)
- MIOS (meiosis regulator for oocyte development)
- TUBA1B (tubulin alpha 1b)
- SKIC2 (SKI2 subunit of superkiller complex)
- RPL23A (ribosomal protein L23a)
- ELAVL1 (ELAV like RNA binding protein 1)
- S100A9 (S100 calcium binding protein A9)
- CLTC (clathrin heavy chain)
- PUF60 (poly(U) binding splicing factor 60)
- B3GLCT (beta 3-glucosyltransferase)
- HSPA1B (heat shock protein family A (Hsp70) member 1B)
- HSPA9 (heat shock protein family A (Hsp70) member 9)
- U2AF1 (U2 small nuclear RNA auxiliary factor 1)
- HSPA8 (heat shock protein family A (Hsp70) member 8)
- RPS23 (ribosomal protein S23)
- TARDBP (TAR DNA binding protein)
- AGGF1 (angiogenic factor with G-patch and FHA domains 1)
- S100A8 (S100 calcium binding protein A8)
- SKIC3 (SKI3 subunit of superkiller complex)
- HNRNPR (heterogeneous nuclear ribonucleoprotein R)
- POP1 (POP1 ribonuclease P/MRP subunit)
- HSPA6 (heat shock protein family A (Hsp70) member 6)
- TUBB (tubulin beta class I)
- TRIP10 (thyroid hormone receptor interactor 10)
- RBM25 (RNA binding motif protein 25)
- POLR1C (RNA polymerase I and III subunit C)
- HSPA4L (heat shock protein family A (Hsp70) member 4 like)
- HNRNPK (heterogeneous nuclear ribonucleoprotein K)
- H2BC10 (H2B clustered histone 10)
